# MP:0003443 increased circulating glycerol level

Organism: Mus musculus
Source: Enrichr library MGI Mammalian Phenotype 2017
Set type: genes associated with a phenotype

Genes (16):
Akr1b10 Aqp9 Bscl2 Cav1 Ecscr Entpd6 G0s2 Gk Glg1 Lgals7 Pde3b Rpn2 Tgfb1i1 Trmt10a Vamp7 Ypel4
